C01B10.8
Caenorhabditis elegans, WormEnrichr library PPI Hubs BioGRID 2018

Set type: interaction partners of the named gene

Genes (21):
- abu-14 (Activated in Blocked Unfolded protein response)
- atat-2 (Alpha-tubulin N-acetyltransferase 2)
- C04E12.6 (pseudo)
- C14F11.4 (AIP3 domain-containing protein)
- C46C11.3 (uncharacterized protein)
- C53C11.2 (uncharacterized protein)
- dpy-17 (Cuticle collagen dpy-17)
- F46A9.2 (MATH (Meprin-associated Traf homology) domain containing)
- F59A1.11 (Serpentine Receptor, class H;Serpentine Receptor, class T)
- ins-6 (putative insulin-like peptide beta-type 5)
- K02D3.1 (uncharacterized protein)
- lips-1 (Lipase)
- pabp-2 (RRM domain-containing protein)
- phka-1 (Phosphorylase b kinase regulatory subunit;putative phosphorylase b kinase regulatory subunit alpha)
- rpi-1 (Protein rpi-1)
- str-131 (Serpentine receptor class r-10)
- sut-1 (SUppressor of Tau pathology)
- swsn-1 (SANT domain-containing protein;SWI/SNF complex subunit SMARCC2;SWIRM-assoc_1 domain-containing protein)
- tomm-22 (Mitochondrial import receptor subunit TOM22 homolog)
- wrt-5 (Warthog protein 5)
- Y58A7A.1 (Copper transport protein)
